Pathway: glycogen storage disease  type Ia pathway
Species: Rattus norvegicus
Database: Rat Genome Database Pathway Ontology annotations
Description: One of the two forms of the type I glycogen storage disease pathway involving glucose-6-phosphate, here due to mutations in glucose-6-phosphatase. It is characterized by the accumulation of glycogen in particular organs and tissues.
Identifier: PW:0001992
Synonyms: glycogen storage disease pathway, type IA
Parent terms: is a glycogen storage disease pathway
Evidence codes: ISO sequence orthology

Genes annotated directly: ISO from SMPDB (22):
- G6pc1 (glucose-6-phosphatase catalytic subunit 1)
- Slc25a11 (solute carrier family 25 member 11)
- Gpi (glucose-6-phosphate isomerase)
- Galm (galactose mutarotase)
- Pc (pyruvate carboxylase)
- Pgm1 (phosphoglucomutase 1)
- Pgam1 (phosphoglycerate mutase 1)
- Gapdh (glyceraldehyde-3-phosphate dehydrogenase)
- Fbp1 (fructose-bisphosphatase 1)
- Pgam2 (phosphoglycerate mutase 2)
- Mpc1 (mitochondrial pyruvate carrier 1)
- Hk2 (hexokinase 2)
- Pank1 (pantothenate kinase 1)
- Aldoart2 (aldolase 1 A, retrogene 2)
- Mdh2 (malate dehydrogenase 2)
- Eno1 (enolase 1)
- Pck1 (phosphoenolpyruvate carboxykinase 1)
- Tpi1 (triosephosphate isomerase 1)
- Bpgm (bisphosphoglycerate mutase)
- Slc2a2 (solute carrier family 2 member 2)
- Slc37a4 (solute carrier family 37 member 4)
- Aldoa (aldolase, fructose-bisphosphate A)
